cell migration involved in sprouting angiogenesis (GO:0002042)
Homo sapiens, miEAA, GO Annotations indirect mature

microRNAs (478):
hsa-miR-873-3p, hsa-miR-4668-5p, hsa-miR-382-3p, hsa-miR-1294, hsa-miR-21-5p, hsa-miR-378a-3p, hsa-miR-185-5p, hsa-miR-624-3p, hsa-miR-320a-3p, hsa-miR-30e-5p, hsa-miR-6804-3p, hsa-miR-5692c, hsa-miR-6834-5p, hsa-miR-6511b-3p, hsa-miR-4443, hsa-miR-365a-3p, hsa-miR-147a, hsa-miR-203a-3p, hsa-miR-4310, hsa-miR-4666a-3p, hsa-miR-126-5p, hsa-miR-374b-3p, hsa-miR-28-5p, hsa-miR-8079, hsa-miR-10b-5p,
hsa-miR-5697, hsa-miR-409-3p, hsa-miR-335-5p, hsa-miR-625-3p, hsa-miR-3074-5p, hsa-miR-6504-3p, hsa-let-7f-1-3p, hsa-miR-6838-5p, hsa-miR-7-1-3p, hsa-miR-636, hsa-miR-22-3p, hsa-miR-5695, hsa-miR-149-3p, hsa-miR-186-5p, hsa-miR-324-3p, hsa-miR-6817-3p, hsa-miR-4448, hsa-miR-365b-3p, hsa-miR-188-5p, hsa-miR-6784-3p, hsa-miR-504-5p, hsa-miR-637, hsa-miR-5006-3p, hsa-miR-155-5p, hsa-miR-100-5p,
hsa-miR-122-5p, hsa-miR-506-5p, hsa-miR-7110-3p, hsa-miR-92a-3p, hsa-miR-4659a-3p, hsa-miR-485-5p, hsa-miR-6870-5p, hsa-miR-4756-5p, hsa-miR-2681-5p, hsa-miR-6818-3p, hsa-miR-4719, hsa-miR-607, hsa-miR-548t-3p, hsa-miR-204-5p, hsa-miR-580-5p, hsa-miR-508-3p, hsa-miR-484, hsa-miR-548ay-3p, hsa-miR-3122, hsa-miR-4445-5p, hsa-miR-646, hsa-miR-29c-3p, hsa-miR-152-5p, hsa-miR-3126-5p, hsa-miR-4789-3p,
hsa-miR-7-5p, hsa-miR-106b-5p, hsa-miR-708-5p, hsa-miR-3927-3p, hsa-miR-2278, hsa-miR-3662, hsa-miR-192-5p, hsa-miR-3928-5p, hsa-miR-4640-3p, hsa-miR-6884-5p, hsa-miR-4782-3p, hsa-miR-141-5p, hsa-miR-3686, hsa-miR-627-5p, hsa-miR-548p, hsa-miR-27a-5p, hsa-miR-5571-3p, hsa-miR-205-5p, hsa-miR-6802-3p, hsa-miR-545-3p, hsa-miR-7157-5p, hsa-miR-7160-5p, hsa-miR-6861-5p, hsa-miR-3915, hsa-miR-940,
hsa-miR-6772-3p, hsa-miR-15a-5p, hsa-miR-7154-3p, hsa-miR-299-5p, hsa-miR-195-5p, hsa-miR-144-3p, hsa-miR-6864-5p, hsa-miR-548at-5p, hsa-miR-148a-3p, hsa-miR-5692a, hsa-miR-26b-3p, hsa-miR-1321, hsa-miR-3606-5p, hsa-miR-665, hsa-miR-4421, hsa-miR-302b-3p, hsa-miR-146a-5p, hsa-miR-6853-3p, hsa-miR-4724-3p, hsa-miR-3943, hsa-miR-4524b-5p, hsa-miR-6875-5p, hsa-miR-562, hsa-miR-3924, hsa-miR-3689f,
hsa-miR-1245a, hsa-miR-4446-5p, hsa-miR-718, hsa-miR-3175, hsa-miR-124-3p, hsa-miR-132-3p, hsa-miR-1-5p, hsa-miR-494-3p, hsa-miR-3612, hsa-miR-524-5p, hsa-miR-3913-5p, hsa-miR-1260b, hsa-miR-4692, hsa-miR-542-3p, hsa-miR-582-5p, hsa-miR-450a-1-3p, hsa-miR-4463, hsa-miR-6133, hsa-miR-548at-3p, hsa-miR-410-3p, hsa-miR-519d-5p, hsa-miR-340-5p, hsa-miR-200a-3p, hsa-miR-4524a-5p, hsa-miR-184,
hsa-miR-331-3p, hsa-miR-567, hsa-miR-378h, hsa-miR-6873-3p, hsa-miR-1277-5p, hsa-miR-1276, hsa-miR-511-3p, hsa-miR-373-3p, hsa-miR-138-5p, hsa-miR-598-5p, hsa-miR-378b, hsa-miR-3978, hsa-miR-218-2-3p, hsa-miR-378f, hsa-miR-548c-3p, hsa-miR-372-3p, hsa-miR-30b-5p, hsa-miR-8066, hsa-miR-195-3p, hsa-miR-7109-3p, hsa-miR-1185-2-3p, hsa-miR-6769b-5p, hsa-miR-4483, hsa-miR-6808-5p, hsa-miR-6835-3p,
hsa-miR-4729, hsa-miR-576-5p, hsa-miR-7843-3p, hsa-miR-3689a-5p, hsa-miR-1236-3p, hsa-miR-200b-3p, hsa-miR-503-3p, hsa-miR-26b-5p, hsa-miR-4716-3p, hsa-miR-4643, hsa-miR-299-3p, hsa-miR-193a-5p, hsa-miR-4789-5p, hsa-miR-4739, hsa-miR-98-3p, hsa-miR-101-3p, hsa-miR-3148, hsa-miR-3941, hsa-miR-3672, hsa-miR-429, hsa-miR-3153, hsa-miR-422a, hsa-miR-99a-5p, hsa-miR-3163, hsa-miR-200c-3p,
hsa-miR-4291, hsa-miR-7975, hsa-miR-20a-5p, hsa-miR-34b-3p, hsa-miR-496, hsa-miR-3179, hsa-miR-19a-3p, hsa-miR-7847-3p, hsa-miR-375-3p, hsa-miR-6766-3p, hsa-miR-4327, hsa-miR-3688-3p, hsa-miR-6793-5p, hsa-miR-6873-5p, hsa-miR-3191-5p, hsa-miR-145-5p, hsa-miR-302a-3p, hsa-miR-383-5p, hsa-miR-199a-5p, hsa-miR-520g-3p, hsa-miR-6862-3p, hsa-miR-4478, hsa-miR-495-3p, hsa-miR-105-5p, hsa-miR-133a-3p,
hsa-miR-297, hsa-miR-466, hsa-miR-378e, hsa-miR-603, hsa-miR-6727-3p, hsa-miR-326, hsa-miR-342-3p, hsa-miR-505-3p, hsa-miR-142-5p, hsa-miR-5589-3p, hsa-miR-942-3p, hsa-miR-6745, hsa-miR-1-3p, hsa-miR-208a-5p, hsa-miR-7-2-3p, hsa-miR-759, hsa-miR-6503-3p, hsa-miR-125a-3p, hsa-miR-3685, hsa-miR-3929, hsa-miR-16-5p, hsa-miR-6770-5p, hsa-miR-206, hsa-miR-122b-5p, hsa-miR-133b,
hsa-miR-518c-5p, hsa-miR-6893-5p, hsa-miR-7515, hsa-miR-936, hsa-miR-8485, hsa-let-7a-5p, hsa-miR-217-5p, hsa-miR-124-5p, hsa-miR-367-3p, hsa-miR-8062, hsa-miR-19b-3p, hsa-miR-30c-5p, hsa-miR-4757-3p, hsa-miR-374a-5p, hsa-miR-150-5p, hsa-miR-3689b-5p, hsa-miR-5692b, hsa-miR-4316, hsa-miR-185-3p, hsa-miR-451b, hsa-miR-503-5p, hsa-miR-5698, hsa-miR-329-3p, hsa-miR-660-3p, hsa-miR-215-5p,
hsa-miR-378i, hsa-miR-3161, hsa-miR-378d, hsa-miR-3139, hsa-miR-148b-3p, hsa-miR-1468-3p, hsa-miR-4268, hsa-miR-3529-3p, hsa-miR-4510, hsa-miR-15b-5p, hsa-miR-4519, hsa-miR-6885-3p, hsa-miR-4799-5p, hsa-miR-6129, hsa-miR-497-5p, hsa-miR-5694, hsa-miR-362-3p, hsa-miR-6781-3p, hsa-miR-339-5p, hsa-miR-302c-3p, hsa-miR-30a-5p, hsa-miR-3935, hsa-miR-140-5p, hsa-miR-654-3p, hsa-miR-6766-5p,
hsa-miR-519e-5p, hsa-miR-515-5p, hsa-miR-1284, hsa-miR-181a-5p, hsa-miR-103a-3p, hsa-miR-6074, hsa-miR-338-3p, hsa-miR-548as-3p, hsa-miR-921, hsa-miR-19b-1-5p, hsa-miR-222-5p, hsa-miR-6806-3p, hsa-miR-568, hsa-miR-4689, hsa-miR-1827, hsa-miR-3160-3p, hsa-miR-510-5p, hsa-miR-17-5p, hsa-miR-6511a-3p, hsa-let-7d-5p, hsa-miR-4735-5p, hsa-miR-3185, hsa-miR-26a-5p, hsa-miR-3928-3p, hsa-miR-5003-3p,
hsa-miR-6513-5p, hsa-miR-3691-3p, hsa-miR-6870-3p, hsa-miR-4722-3p, hsa-miR-208b-5p, hsa-miR-4778-3p, hsa-miR-17-3p, hsa-miR-6866-3p, hsa-miR-6871-3p, hsa-miR-377-3p, hsa-miR-924, hsa-miR-361-5p, hsa-miR-708-3p, hsa-miR-6747-3p, hsa-miR-3664-3p, hsa-miR-134-5p, hsa-miR-2682-3p, hsa-miR-5584-5p, hsa-miR-93-3p, hsa-miR-5682, hsa-miR-1206, hsa-miR-483-3p, hsa-miR-107, hsa-miR-4263, hsa-miR-338-5p,
hsa-miR-193b-3p, hsa-miR-196a-3p, hsa-miR-30d-5p, hsa-miR-330-3p, hsa-miR-4659b-3p, hsa-miR-95-5p, hsa-miR-4638-3p, hsa-miR-376b-3p, hsa-miR-1287-5p, hsa-miR-2277-3p, hsa-miR-650, hsa-miR-4768-3p, hsa-miR-3135b, hsa-miR-8085, hsa-miR-520d-5p, hsa-miR-199a-3p, hsa-miR-6895-3p, hsa-miR-218-5p, hsa-miR-155-3p, hsa-miR-25-3p, hsa-miR-330-5p, hsa-miR-6769a-5p, hsa-miR-16-1-3p, hsa-miR-384, hsa-miR-4497,
hsa-miR-5699-3p, hsa-miR-181c-3p, hsa-miR-34a-5p, hsa-miR-4528, hsa-miR-451a, hsa-miR-424-5p, hsa-miR-512-5p, hsa-miR-6794-5p, hsa-miR-106a-5p, hsa-miR-143-3p, hsa-miR-670-5p, hsa-miR-196a-5p, hsa-miR-29a-3p, hsa-miR-196b-5p, hsa-miR-1252-3p, hsa-miR-3129-5p, hsa-miR-6733-5p, hsa-miR-1293, hsa-miR-1229-3p, hsa-miR-4723-5p, hsa-miR-381-3p, hsa-miR-100-3p, hsa-miR-126-3p, hsa-miR-192-3p, hsa-miR-6824-3p,
hsa-miR-887-5p, hsa-miR-6130, hsa-miR-6764-3p, hsa-miR-6831-5p, hsa-miR-219a-5p, hsa-miR-6864-3p, hsa-miR-363-5p, hsa-miR-199b-3p, hsa-miR-5590-3p, hsa-miR-483-5p, hsa-miR-3667-3p, hsa-miR-1305, hsa-miR-369-3p, hsa-miR-302d-3p, hsa-miR-125a-5p, hsa-miR-93-5p, hsa-miR-20b-5p, hsa-miR-125b-5p, hsa-miR-6748-5p, hsa-let-7a-3p, hsa-miR-205-3p, hsa-miR-6756-5p, hsa-miR-876-3p, hsa-miR-152-3p, hsa-miR-96-5p,
hsa-miR-18a-3p, hsa-miR-3140-3p, hsa-miR-3671, hsa-miR-548ap-3p, hsa-miR-892c-5p, hsa-miR-363-3p, hsa-miR-4670-3p, hsa-miR-3124-3p, hsa-miR-92b-3p, hsa-let-7b-3p, hsa-miR-5193, hsa-miR-374b-5p, hsa-miR-378c, hsa-miR-127-5p, hsa-miR-6739-5p, hsa-miR-300, hsa-miR-3689e, hsa-miR-548aa, hsa-miR-101-5p, hsa-miR-302a-5p, hsa-miR-6740-5p, hsa-miR-7111-5p, hsa-miR-4433a-3p, hsa-miR-577, hsa-miR-4514,
hsa-miR-323a-5p, hsa-miR-4742-3p, hsa-miR-6845-3p, hsa-miR-4795-3p, hsa-miR-6880-5p, hsa-miR-9-5p, hsa-miR-3646, hsa-miR-561-3p, hsa-miR-6731-5p, hsa-miR-627-3p, hsa-miR-376a-3p, hsa-miR-5688, hsa-miR-423-3p, hsa-miR-6499-3p, hsa-miR-32-5p, hsa-miR-4302, hsa-miR-6127, hsa-miR-600, hsa-miR-4755-5p, hsa-miR-346, hsa-miR-593-3p, hsa-miR-296-5p, hsa-miR-520h, hsa-miR-6759-5p, hsa-miR-8077,
hsa-miR-29b-3p, hsa-miR-1976, hsa-miR-6748-3p
